# RNA polymerase I complex

Organism: Xenopus tropicalis
Source: Gene Ontology annotations
Aspect: cellular component
Evidence codes: IBA biological aspect of ancestor; IEA electronic annotation

RNA polymerase I, one of three nuclear DNA-directed RNA polymerases found in all eukaryotes, is a multisubunit complex; typically it produces rRNAs. Two large subunits comprise the most conserved portion including the catalytic site and share similarity with other eukaryotic and bacterial multisubunit RNA polymerases. The remainder of the complex is composed of smaller subunits (generally ten or more), some of which are also found in RNA polymerase III and others of which are also found in RNA polymerases II and III. Although the core is competent to mediate ribonucleic acid synthesis, it requires additional factors to select the appropriate template.

Genes annotated directly (1):
- polr1a (polymerase (RNA) I polypeptide A): part of, IEA; IBA

Genes annotated directly: part of, IBA (9):
- mmd (monocyte to macrophage differentiation-associated)
- polr1b (polymerase (RNA) I polypeptide B)
- polr1c (RNA polymerase I and III subunit C)
- polr1e (polymerase (RNA) I polypeptide E)
- polr2e (polymerase (RNA) II (DNA directed) polypeptide E, 25kDa)
- polr2f (polymerase (RNA) II subunit F)
- polr2h (polymerase (RNA) II subunit H)
- polr2k (polymerase (RNA) II subunit K)
- polr2l.2 (polymerase (RNA) II (DNA directed) polypeptide L, 7.6kDa, gene 2)

Identifier: GO:0005736
Synonyms: DNA-directed RNA polymerase I complex
Parent terms: is a DNA-directed RNA polymerase complex; is a nuclear protein-containing complex; part of nucleolus
